# pulmonary venoocclusive disease 1

Organism: Homo sapiens
Source: GenCC gene-disease validity submissions

Genes (1):
- BMPR2 (bone morphogenetic protein receptor type 2): strong (autosomal dominant, PanelApp Australia) PMID:33380512

Identifier: MONDO:0020713
